# c-di-GMP signaling

Organism: Dictyostelium discoideum
Source: Gene Ontology annotations
Aspect: biological process
Evidence codes: IBA biological aspect of ancestor; IMP mutant phenotype

Any process that mediates the transfer of information from one cell to another using c-di-GMP as the signal.

Genes annotated directly (4):
- pkaC (PKA family protein kinase): involved in, IMP PMID:28057864
- DDB_G0283453 (hypothetical protein): involved in, IMP PMID:28057864; IBA
- pkaR (protein kinase A regulatory subunit): involved in, IMP PMID:28057864
- acaA (adenylate cyclase): acts upstream of or within, IMP PMID:28057864

Identifier: GO:0061939
Synonyms: 3',5'-cyclic di-GMP signaling; cyclic di-(3':5')-guanosine monophosphate signaling; cyclic di-GMP signaling; cyclic diguanylate signaling
Parent terms: is a cell-cell signaling
